Organism: Homo sapiens
Source: Enrichr library ProteomicsDB 2020
Set type: proteins with high abundance in a cell line or tissue by mass spectrometry
Resource: https://www.proteomicsdb.org/

Genes (329):
DDAH2, SH2D1A, CEPT1, HNRNPC, SEPTIN1, LANCL1, RHOT1, ARHGAP39, SCAI, GTF2H4, DEF6, RBM8A, CAPG, MCM2, BCOR, DAXX, RUNX1, ATP6V1A, ADA, UBE2N, PRAF2, GAMT, ALG12, RPS6, SF3B3,
NSL1, MANSC1, TPCN1, TTC21B, RUFY3, TMEM50A, JADE1, RAP2C, PSPH, LSM3, NISCH, HNRNPR, KATNAL2, GNB1, ACTR1A, BRD1, FECH, CASP10, MYO1G, SAP130, UBE2F, GNAQ, RPS9, PSMB4, INPP4A,
CDK6, PIN1, LMNB1, BARD1, LCP1, ATP5F1B, HNRNPA3, HNRNPD, MAPK3, RPL11, PHAF1, F2, ALG9, USP40, DMXL2, MAGOHB, ADAT1, HDDC2, SLC25A17, TRERF1, CACYBP, CBFB, TRPT1, MCM7, PDE6D,
TMEM109, ETS1, SNRPD2, PREB, RNPS1, FBXO11, DECR2, HNRNPL, CGGBP1, ARPC4, OXSR1, RPL27A, NTPCR, MIF, SNRPA1, NRF1, H2AC21, DAZAP1, ERH, RPL4, PALM, SEC61B, DDX17, ACTL6A, RFC2,
LARP6, CASZ1, ZAP70, FADS1, RB1, RING1, ENO2, CAPZA1, SCML2, USP30, CRBN, CD3D, ALDOC, RPL22, ACAD8, H4C9, DDHD2, PDXP, VPS36, EBP, FCER1G, SDHC, MDP1, NUDT8, H1-10,
LGALS9, THOC6, ALYREF, GNG2, RFC5, RPL14, RPL30, APRT, VRK1, SHMT2, RPL26, ACAT2, CUTC, GNAI2, RPTOR, DCAF11, PABPN1, CSGALNACT2, EIF4A3, CCT3, RAP1GDS1, ATP5MF, KDM6A, CYB5B, GET3,
ALKBH3, CLEC11A, TBX3, SERPINF2, CORO1A, NIPSNAP1, ASF1B, SORBS3, TSEN15, HNRNPLL, ESYT2, EVI5, PYCR2, PHF12, DUT, CD3E, LETMD1, RXRB, TRAPPC1, ACP1, ZBTB2, EPC1, RPA3, NUP210, STARD13,
NEK7, ARPC5, SMYD3, HMG20A, NELFA, HAGH, REST, HMGB2, MCM3, VAT1, RNF168, SFXN1, MPG, DDX39B, GTF2IRD1, TNRC6C, CSNK2B, AKR7A2, NUDT5, BCL11B, LUC7L2, CBFA2T2, ASB3, NTAQ1, WDR77,
IDH3B, UBE2G1, RPS14, CCNL1, COPS8, SREBF2, TUBB, GLUL, LMTK2, FDFT1, LATS1, RAC2, PSMA6, FAHD2A, DDX39A, PDCD10, ANP32A, DHX9, TBL1XR1, EIF3F, TECR, RCC2, CDK5, SNRPE, RNASEH2C,
TNRC18, TMCO6, GSTO1, PNP, PRPF19, HNRNPA2B1, PHF21A, THAP11, SPTBN1, ILF3, SCCPDH, YRDC, SLC25A11, PRKAB1, ABRACL, PHGDH, GRAMD4, FBLL1, ARHGDIB, RUVBL2, SIK2, PRPF38A, FDPS, CAND2, RPL8,
EXOSC4, NDEL1, FEN1, USP39, XRCC6, RBM15B, BDH2, BID, EMC3, HMGB1, IDH2, RPL13, POLI, ENO3, RGL2, RPL26L1, PRKCQ, CARHSP1, SNRPB, MPZL1, TMPO, ZNF512, LYST, APOB, MCM6,
PPP1CB, CYB5R3, PLXNA2, PAFAH1B3, ATP5MG, CTBP1, TUBAL3, FAAP100, MPDU1, CA8, SENP6, ELAVL1, USP11, HNRNPK, GALK1, SRSF7, AHDC1, MRPS11, KPNB1, CYRIB, CTPS1, HNRNPU, ASF1A, HECA, RPL35,
STAT5B, CHMP4A, SRPK2, LCMT1, RBPJ, JAGN1, PLCG1, CDO1, LCK, HNRNPUL1, TFPT, SNX14, ITGB8, WDR11, RCE1, ACSF3, RABIF, KHSRP, TMED8, RPS18, RAP1GAP, TMEM120A, PSMD6, CSPP1, MACROD1,
RPS5, CCT4, RPSA, TMOD2

Set: Hematopoietic JURKAT BTO:0000661 Jurkat R2
